Organism: Mus musculus
Source: miEAA, miRWalk GO mature

microRNAs (7):
- mmu-miR-17-5p
- mmu-miR-106b-5p
- mmu-miR-124-3p
- mmu-miR-471-5p
- mmu-miR-145a-5p
- mmu-miR-20a-5p
- mmu-miR-324-3p

microRNA set: GO0090184 positive regulation of kidney development
